Organism: Mus musculus
Source: Gene Ontology annotations
Aspect: molecular function
Evidence codes: IBA biological aspect of ancestor; IEA electronic annotation; IPI physical interaction; ISO sequence orthology

Genes annotated directly (3):
- Tap1 (transporter 1, ATP-binding cassette, sub-family B (MDR/TAP)): enables, IBA; ISO
- Tap2 (transporter 2, ATP-binding cassette, sub-family B (MDR/TAP)): enables, IPI with UniProtKB:Q03518 PMID:11133832; ISO; IEA
- Tapbp (TAP binding protein): enables, IEA; ISO

Genes annotated directly: enables, ISO (16):
H2-M3, H2-M10.1, H2-Q4, H2-D1, H2-K1, H2-Q7, H2-Q1, H2-M10.4, H2-Q10, H2-Q6, H2-L, H2-T23, H2-M2, H2-Q8, H2-M10.2, H2-Q2

GO term: TAP1 binding
Binding to the TAP1 subunit of TAP (transporter associated with antigen processing) protein.
Identifier: GO:0046978
Parent terms: is a TAP binding
